Organism: Drosophila melanogaster
Source: miRecords validated targets

Validated targets (6):
- E(spl)m5-HLH (Enhancer of split m5, helix-loop-helix): PMID 16330759
- E(spl)mgamma-HLH (Enhancer of split mgamma, helix-loop-helix): PMID 16330759
- BobA (Brother of Bearded A): PMID 16330759
- E(spl)m4-BFM (Enhancer of split m4, Bearded family member): PMID 16330759
- E(spl)malpha-BFM (Enhancer of split malpha, Bearded family member): PMID 16330759
- bap (bagpipe): PMID 15723116

microRNA: dme-miR-79
